Organism: Homo sapiens
Source: Harmonizome dataset GO Biological Process Annotations 2023
Set type: biological process
Association: gene-biological process associations from curated gene annotations
Measurement: association by literature curation

Genes (83):
ADRA2A, AKAP6, ARL6IP5, ASAH2, AVPR1A, AVPR1B, AVPR2, CACNA1H, CASP1, CCKAR, CCL2, CCL3, CCL5, CCR7, CDK9, CLEC3B, CRNN, CSF1R, CSF3, CXCR4, CYP11B1, CYP11B2, CYP1A1, CYP1B1, DPYSL3,
EDN1, FFAR4, FLT3, FOXH1, GDF1, GHR, GNRHR, GNRHR2, GPR150, GPR22, HAX1, HCLS1, HCRTR1, HCRTR2, HDAC6, IGFBP5, IL18, IL1B, INPP5K, KHSRP, LDLRAP1, LEF1, MME, NCOA1, NCOA2,
NCOA3, NFAT5, NLRP12, NPFFR1, NPFFR2, NR1H4, OXTR, PARK7, PID1, PLCG2, POU4F1, POU4F2, QRFPR, RAMP1, RAMP2, RAMP3, RHOA, ROBO2, SLC1A1, SLIT1, SLIT2, SOCS2, STAT3, STAT5B, STING1,
SYK, TGFB1, TIPARP, TNF, TRAF6, TREM2, UCP1, ZNF16

Gene set: cellular response to organic substance
Any process that results in a change in state or activity of a cell (in terms of movement, secretion, enzyme production, gene expression, etc.) as a result of an organic substance stimulus. (Gene Ontology, GO_0071310)
Link: http://amigo.geneontology.org/amigo/term/GO_0071310
